Organism: Homo sapiens
Source: GenCC gene-disease validity submissions

Genes (2):
- CDKN2B (cyclin dependent kinase inhibitor 2B): limited (autosomal dominant, Ambry Genetics)
- OPTN (optineurin): limited (autosomal dominant, Ambry Genetics); strong (autosomal dominant, Labcorp Genetics (formerly Invitae)) PMID:9300658 PMID:11834836

Disease: glaucoma 1, open angle, E
Identifier: MONDO:0007665
